# iron ion sequestering activity

Organism: Sus scrofa
Source: Gene Ontology annotations
Aspect: molecular function
Evidence codes: IEA electronic annotation

Binding to an iron ion to prevent it from interacting with other partners or to inhibit its localization to the area of the cell or complex where it is active.

Genes annotated directly (2):
- LCN2 (lipocalin 2): enables, IEA
- NAGLU (N-acetyl-alpha-glucosaminidase): enables, IEA

Identifier: GO:0140315
Parent terms: is a metal ion sequestering activity
